microRNA set: regulation of cardiac muscle cell apoptotic process (GO:0010665)
Species: Rattus norvegicus
Database: miEAA, GO Annotations indirect mature

microRNAs (1):
- rno-miR-208a-3p
